Organism: Mus musculus
Source: Mouse Genome Informatics, Mammalian Phenotype annotations of single-gene genotypes

Genes whose perturbation gives this phenotype (1):
- Trappc9 (trafficking protein particle complex 9): Trappc9<tm1a(EUCOMM)Wtsi>/Trappc9<tm1a(EUCOMM)Wtsi> PMID:32877400

Phenotype: decreased primary motor cortex size
reduced size of the part of the cerebral cortex that receives projections from the motor thalamus and which projects to motor neurons in the brainstem and spinal cord
Identifier: MP:0012450
Synonyms: reduced primary motor cortex size
Parent terms: is a abnormal primary motor cortex morphology
